Organism: Homo sapiens
Source: ChEA3 tissue library, breast
Content: genes co-expressed with the factor in samples of this tissue

Co-expressed genes (300):
INSYN2B, COL13A1, POLR2J2, PHLDA1, CTB-52I2.3, RTL3, SMCO2, XXBAC-BPGBPG34I8.1, RP11-185N2.1, NUTF2P6, TFAP2E, CTC-459F4.7, TRBV12-2, RP11-656A10.1, TRBV5-8, ELOCP23, SSU72L3, SENP3, MLN, AC097359.2, HCG19P, NUTF2P2, SSU72L4, AL591704.9, RP11-109N23.1,
AC009892.5, RP11-524L6.3, MTCL1P1, IGHVII-51-2, RP11-529O20.2, CENPVL3, EIF4E2P1, RP11-101E5.2, DUSP12P1, DEFB135, KRTAP13-5P, CTB-83J4.3, OR4C15, RFPL4AP5, ARAFP1, RP11-750I4.2, RPL7L1P7, SMIM23, RP11-107P7.2, RP13-225O21.5, OR4B2P, SLC2AXP1, CEACAMP1, AC007253.1, LINC00265-3P,
BRD7P5, IL17A, RP11-467P22.5, RP11-104D21.1, CTD-2230M5.3, AC008984.5, RP11-61D1.3, CRYGA, ACP7, AC024082.3, RP11-612J15.3, CTD-2526L21.2, OR4A13P, AC079325.5, CER1, POLD2P1, CDRT15P5, UBL5P3, SLC25A1P3, HMGA1, RPL7P52, KRT16P1, RP11-346J10.2, RP3-388M5.8, VN1R34P,
CPXCR1, CTB-47B8.5, RP11-149P14.1, RP11-60C6.5, RPS15AP34, GOLGA8F, ARHGAP9, ACTN4P1, RP11-455J15.1, NOS2P2, EEF1GP6, PRSS44P, RP11-419N10.5, CCNL2P1, OR4F8P, RP11-713P14.1, OR2A15P, RPSAP6, CST8, RP11-448N11.1, RP11-7G12.2, RIN3, CTD-2331H12.5, SPATA31A6, AC105052.1,
GOLGA8UP, DEFA11P, RP11-82K18.2, EIF4BP1, GOLGA8G, SLAMF6P1, TPMTP4, FOXS1, UNC93A, FERD3L, RP11-983C2.1, OR52E3P, PSMA8, UTF1, AKAP14, RP11-25J3.2, HEXIM1, OR1AA1P, FAM86GP, GRM5, PHLDB3, TTC24, RP11-109N23.6, GUSBP8, RP11-98L5.4,
NCEH1, RP11-493E3.2, OR10G9, HMGN2P41, RPL7P40, CTC-457E21.4, XIRP1, OR5AO1P, RP11-524L6.2, OR4C16, PAICSP5, RP11-588H23.5, RP11-241N4.2, RP11-272L13.2, FOSL1, ALAS1, CTC-457E21.5, RP11-169D4.3, ATP5PBP2, OR2J4P, AC083760.1, VN1R8P, MRPL51P2, NTF6G, RBMX2P1,
RP11-701B6.1, RP11-327P2.7, ARL2BPP4, IFNA17, RP11-795H16.2, LBX2, RPS10P21, RP11-1259L22.2, TLCD5, RP11-451H23.2, GS1-466O4.5, IGHV8-51-1, KIFC3, RP11-289A15.1, ARHGEF28, BIN2P2, RP11-40H20.5, KRT16P3, FAM86LP, ATP5MGP4, BTN2A3P, RP11-136I13.2, PALM2AKAP2, RP11-144A16.3, INCA1,
AC004953.1, NPM1P28, CLIP4, ADAM20, HNRNPA1P45, IFNL3P1, ETV1, RP11-45P15.2, ADAM8, PPP1R2C, RPL21P8, CXXC1P1, RP5-890O15.3, CDCP1, KLF8P1, RP11-123M21.2, RP11-429H5.1, CH17-60O17.1, RPLP0P11, CTD-3116E22.6, RP11-684B2.5, CDC42EP3, RBMXP2, RPL7P61, DEFB108C,
HNRNPA3P13, UBASH3B, GCNT2, PPP1R18, SLC43A3, RP3-432I18.1, HMGB1P48, KRT18P60, RP11-476B13.2, MSN, ANKRD34B, ELK1, HCFC2P1, AC093698.1, CCDC9B, ZNF771, OR11K1P, CTD-2021A8.3, NAT8, RP11-479F13.1, ZNF733P, C11orf91, CTRC, RP11-132J14.3, FAM187B,
VN1R9P, DACH2, RP11-134L4.2, KIF26B, AC079781.8, RP4-597N16.1, MUSK, SH2B3, AC021021.1, RP5-849H19.2, RP11-706C16.13, IGHV3-50, CTD-2325K12.1, MTND1P22, FOXQ1, OR1L4, SAP18P1, RP11-744K17.3, CGB3, DRD2, KCNG1, CTD-2026D20.3, IGHV3-52, RP11-346J10.3, PRSS45P,
AXL, CACNA1S, SPDYE7P, AC009237.16, KNDC1, PTK7, TMEM217, RP11-355K23B.1, AC009237.17, AC009238.7, POLR2J3, ADORA2B, SLC25A1P1, DCDC2C, LCORL, LPA, HCG27, CTD-2313N18.8, PNPT1P1, FLII, ZNF76, RP11-107P7.6, RP11-864J10.2, ETV4, DNMBP,
HIGD1AP4, CDH4, PLEKHA1, ISL1, VWA2, NFE2L3, TRBV7-8, AC005477.1, OSBPL3, EXT1, LL0XNC01-39B3.1, RP11-101E19.7, CHST11, BCO1, RETREG2, TIMP4, PRAMEF27, DOCK4, FRMD5, PRSS42P, MAMLD1, VPS37B, RBMS2, ACSL5, TMPRSS11BNL

Transcription factor: NPAS2 (neuronal PAS domain protein 2)
